Organism: Homo sapiens
Source: Enrichr library Azimuth Cell Types 2021
Set type: marker genes of a cell type
Resource: https://azimuth.hubmapconsortium.org/

Genes (10):
H2AZ2, CENPF, HMGB2, NUSAP1, UBE2C, BIRC5, SMC4, KIF2C, AURKB, TOP2A

Set: Proliferating NK/T CL0000542
